Gene set: enc1
Species: Homo sapiens
Database: Harmonizome dataset GeneRIF Biological Term Annotations
Description: ectodermal-neural cortex 1 (with BTB domain). This gene encodes a member of the kelch-related family of actin-binding proteins. The encoded protein plays a role in the oxidative stress response as a regulator of the transcription factor Nrf2, and expression of this gene may play a role in malignant transformation. Alternatively spliced transcript variants encoding multiple isoforms have been observed for this gene. [provided by RefSeq, Feb 2012] (NCBI Entrez Gene Database, 8507)
Set type: biological term
Association: gene-biological term associations from literature-supported statements describing functions of genes
Measurement: association by literature curation

Genes (2):
NFE2L2 ENC1
